Set: vps54
Organism: Homo sapiens
Source: Harmonizome dataset GeneRIF Biological Term Annotations
Set type: biological term
Association: gene-biological term associations from literature-supported statements describing functions of genes
Measurement: association by literature curation
vacuolar protein sorting 54 homolog (S. cerevisiae). This gene encodes for a protein that in yeast forms part of a trimeric vacuolar-protein-sorting complex that is required for retrograde transport of proteins from prevacuoles to the late Golgi compartment. As in yeast, mammalian Vps54 proteins contain a coiled-coil region and dileucine motifs. Alternative splicing results in multiple transcript variants encoding different isoforms [provided by RefSeq, Jul 2008] (NCBI Entrez Gene Database, 51542)

Genes (3):
- VPS52 (VPS52 subunit of GARP complex)
- VPS54 (VPS54 subunit of GARP complex)
- VPS53 (VPS53 subunit of GARP complex)
